# colon

Organism: Homo sapiens
Source: Harmonizome dataset GeneRIF Biological Term Annotations
Set type: biological term
Association: gene-biological term associations from literature-supported statements describing functions of genes
Measurement: association by literature curation

The part of the large intestine that extends from the cecum to the rectum. (BRENDA Tissue and Enzyme Source Ontology, BTO_0000269)

Genes (1252):
JAK3, FGFR1, PLEKHO1, MMP25, DTYMK, CYP2C8, RUNX3, DCC, MTA1, CDC23, MIR93, DAG1, FLT1, HAS3, NANOG, SYNPO2, CTHRC1, NPY4R, LEPR, MIF, S100A8, MTAP, MIR1290, CHEK1, PIWIL2,
CLDN7, TRA2B, F10, ESR1, TPD52, FERMT1, RPS6KA6, PLS3, ZMIZ1, RPL29, MGAT5, CTTN, MYLK, KCNH2, CYP27A1, TP73, PTPRJ, NFATC1, MAT2A, ST6GAL1, CEACAM6, CBX7, PRDX1, POLE2, ATR,
NDRG1, TRDV2, PRSS33, CHRM3, MIR451A, ROCK1, WNT5A, TCF7L2, SEPTIN9, CDX1, JAK2, ARHGEF7, ABL1, CEACAM5, MT1F, EIF3M, FOXO3, ANXA2, MIR34A, POU2F1, SIK1, HIF1A, HSPA9, EDN1, SLC35B3,
ZNF281, NRG1, SRP9, SELENOP, CHRM1, CASP9, LRATD1, MSH6, GALNT12, APC, PAK6, PLPP3, MBD4, HMGB2, NPY1R, CRIPTO, TERT, KHDRBS3, MST1R, TOMM34, JAG2, AASDH, GAST, GCNT3, NAA10,
HNF1A, EMD, SELENOW, MIR124-1, SKP2, AREG, POU2AF3, PMS2, RELA, BARD1, PTPRT, HFE, CFTR, NPY2R, CDKN1C, CADM1, RRBP1, CCL17, FHL2, HOXB6, NOL3, DKK1, CRKL, MIR503, HOXB7,
PYCARD, MIR106B, ALDH2, MAP4K1, MAP2K7, DOT1L, CD200, ALOX15, ANXA1, NFATC2, ERBB2, ODC1, CXADR, MSI1, IRF3, MIR147B, USP28, HSPA6, NR1H2, ALB, MIR27A, CFH, PTPN3, TFAP2A, QRFP,
KRT18, SMURF1, IL1A, HRH4, ATG16L1, PRKAB1, ABCG2, AURKB, SRSF3, BMP10, C1GALT1C1, SPP1, ANGPT2, OLFM4, RIN1, ATM, TAC1, MIR139, TLR4, MUC1, PROM1, TNKS, DIXDC1, DNMT1, ING2,
BMP7, RUVBL2, TNFSF13, NRAS, RAB11A, NANOGP8, KRT20, SLC9A3, IL1B, MAPK8, DDX5, TNFSF10, SNX1, FOS, BAX, ASCL2, KCNN2, CA8, OSMR, MAP1LC3B, IGF2BP1, MIR302A, SP1, HIPK2, AFP,
PTK2, FHIT, HOTAIR, IRF8, TLR5, PIK3CA, TSGA10, AKR1B1, PDIA3, BMP4, RPS6KA1, MIR133A1, MIR493, ACVR2A, NR2F6, MUC2, FGFR2, S100A9, HNRNPH1, HNF4A, YY1, HAS2, ENTR1, CPA3, SPN,
ERCC1, DLG1, SERPINE1, MACC1, CASP8, MMP14, IL3RA, FABP7, HRAS, EGFL7, MUTYH, SMTN, DEXI, KLK6, HSPA8, CYP2R1, ILK, FGF7, TXNIP, PRKCE, CD44, MUC15, DKK3, CXCL12, S100A4,
EDN3, CSF3, HTR2B, KDR, FGFR4, SNTA1, NAV3, HSF1, ATP2A2, MIR29A, SELL, SPARC, CYP3A5, PTGER2, RETNLB, ADCYAP1, OCLN, LPAR4, DDB2, DEFB103B, ABCC1, MUC5AC, MSH2, UEVLD, PTH1R,
LEF1, RAB43, CBX1, GNAT3, VEGFC, API5, POSTN, CDCP1, PLA2G7, TACSTD2, AURKA, ITGB3, MET, UGT1A, SLC26A3, MIR30A, ATF3, BMP5, SOCS3, CDK5, HOXB9, CUL4B, FDPS, BMPR1A, EBAG9,
WWOX, GINS3, CXCR4, GSTP1, ST6GALNAC6, SNAI1, TACR1, IGF1, POLD1, SNRPE, EPHA2, DMP1, SUZ12, PMEPA1, MAPK9, PDCD1, EPB41L3, GDNF, CXCR5, EFNB2, HK2, RUNX2, ELAVL1, CACYBP, BID,
NEU4, BSG, CEACAM1, COMT, MIR22, BMI1, BRI3, TCF3, GNL3, HMGB1, TYMS, TNFRSF17, TRA, ACE2, LRP2, RAMP1, CTBP1, MDK, FZD5, RICTOR, CNDP2, BIRC5, CALCA, GBP1, CAV1,
HOXB5, ABCB1, SRPRB, LGALS3, TIAM1, CALCRL, BRAF, ARHGEF28, PAK1, RIPK3, DAB2, ATP1A2, TSPAN8, MAST4, ZNF143, CCNA2, RNF14, PRKCG, EGLN2, LIN28B, GUCA2A, RSPO3, DDIT3, BMAL2, NRP1,
PIK3R1, BCL2L11, PLAC8, DLC1, METAP2, SOX2, F2R, MCM2, AMACR, SRC, HSP90B1, DBN1, PTHLH, CDX2, MIR23B, TGFA, PGK1, EFNA5, SEMA3D, BAD, SERPINB6, RET, SLC14A1, CDH13, GSTT1,
GFRA2, B3GNT8, MIR320A, MYB, CASR, HRH1, MAP7, CP, KRAS, MIR5000, DNM1L, ALOX5, MYH9, MTRR, PTCH1, CIZ1, SLIT2, GFRA1, HRH2, MUC4, IL17F, SLC9A1, MTUS1, ERCC2, LOC401131,
BBC3, SDC2, NRCAM, MAPK3, PSMB7, CHGA, MEIS1, RB1CC1, SASH1, CDH17, IGFBP4, RECK, EPOR, FASLG, TRPS1, PTP4A3, GSN, ETS2, CTSB, NR4A1, LSR, FGF19, AGO2, NR4A2, ZFP36,
PSMB10, PAWR, MAPK7, DSTN, FUT1, TRAF1, CYSLTR2, ALDH1A1, TSPAN1, MIR215, FXYD3, CFLAR, FAM3B, GCLC, APP, E2F4, IGF2, AQP1, PTGS2, COL11A2, ABCC3, B4GALNT2, CLDN1, PXN, CRP,
IFT38, HLA-A, TRAP1, PSMB8, FOXO4, TBP, FN3K, CDK1, PRKG2, ALPI, CD40, PTPRA, NME9, HSPA5, TNFRSF10A, CD55, CSE1L, SST, ACKR2, NPM1, EDIL3, LPAR2, LPAR1, MIR25, MSH3,
VWA2, TBX5, POLB, SNCG, IL22, JMJD6, XAF1, DLL1, LAMB3, LUM, PTPN1, FASN, PIM1, KDM4A, BRIP1, TPT1, F3, PTEN, CBS, ERCC5, BIRC7, IFITM3, DNMT3B, BCL2L12, EP300,
TNFRSF25, HMOX1, C1GALT1, SATB2, CASP6, ANGPTL4, XRCC2, CAV2, BRCA1, MICA, MIR552, ATP12A, GJB2, PRKCD, MAPRE1, ABCC4, MAP2K2, CLU, YAP1, CD59, SPDEF, KLK1, CYP1B1, ESRP1, ACTB,
CDC25C, HSP90AA1, ORAI1, RETREG1, CARD10, ADAM15, EFNB3, CYFIP2, PYY, MTDH, RSF1, CNN1, TIMP1, RETN, MIR181A2, COPS5, ZNF148, ITGB1, MKI67, FAS, CYP19A1, UCHL1, AIM2, CAMP, QKI,
IL15, B3GNT7, TNS4, COLCA1, AKR1C1, CYLD, CHI3L1, SNAI1P1, JAG1, PRKCI, CASP10, CISH, CYP2E1, CDC42, MIR124-2, TNF, MIR203A, PCK2, GLO1, NLK, CFL1, KEAP1, ZEB1, S100B, NR1H4,
EDN2, STAT3, AXIN2, SERPINA4, SDC1, KLK7, CDKN1A, MIR221, PFKFB4, ASPH, NFYA, HGF, PSME1, MIR365A, SLC15A1, AFDN, FBXW7, TEK, NHERF1, EPO, KDM6B, NECTIN2, IL4, TNFRSF6B, PROX1,
MIR143, ERBB3, ACP1, FADD, ANXA10, ZBTB33, PPARD, REG1A, UCP2, PLCG1, CTLA4, S100A6, MIR31, BRD4, HP, ITGA3, NDRG2, L1CAM, CYP27B1, YES1, EML4, CYP2C9, MAP2K6, PML, DSC2,
STAT6, GPR55, CLDN2, FGF18, DDX17, PER3, RAC1, KRT23, ITGA6, ANAPC1, MMP2, SEMA3A, KLHL1, CYP3A4, HJV, CDKN2A, MIR23A, ALK, GNPTG, HES6, TLR9, CCAT1, DNMT3A, REEP6, PIK3CG,
FKBP5, HSPA1A, RB1, MIR19A, SCN5A, SAT1, TP53, SMAD2, BCO1, SELP, HLTF, PTPN13, YPEL3, MIR133B, IL6, PARG, F2RL1, GJA1, PALLD, KAT5, ESR2, NHERF2, BCL2, BMPER, RAMP3,
MUC13, TAS2R14, MIR124-3, PDPK1, LAPTM4B, DPEP1, AIFM1, ENG, FSCN2, CCKBR, ARHGDIA, MAS1, GUCY2C, IL21, AKR1C3, VDR, SLURP1, CDH3, GHRL, CARTPT, CD80, GRP, BIRC3, CSF2RB, KDM1A,
VIM, C1QBP, LGALS3BP, ITGB6, SLCO1B3, KLF5, ALDH1L1, AQP8, AQP4, SIRT1, CXCL2, SAA1, TMEM8B, DLEC1, LCN2, XRCC6, CHRM2, CDC25A, LGALS2, AKT1, ITGAV, ABCC5, PRNP, CNR2, NAT2,
XRCC5, TFPI, MIR181B1, CD28, RAN, GLRX3, HLA-G, KLK14, NQO1, EPCAM, TNKS2, CDK5RAP3, VCAN, SLC16A7, BCL9, CKB, STAT1, SREBF1, CD40LG, MMP28, UTS2R, EHF, ACHE, ORC6, MTSS1,
CDHR5, ABCC2, MMP3, TYMP, ETS1, VIPR1, PRKAA2, PCNA, S100A11, MYC, CYSLTR1, CHFR, MIR612, ROR2, FEM1B, RXRG, CCL24, DES, GADD45A, MAP2K1, SLC9A4, GLI3, SERPINA10, SIRT3, MS4A12,
PODXL, IFNL1, MCM5, SLC44A2, EPHB2, IFNG, CCR4, NKRF, MITF, DNAJA1, RPS6KA2, STK31, MIR142, TRAF2, IRS1, PPM1H, UGT1A6, HPRT1, COL7A1, PER1, IQGAP1, HDAC1, HPGD, SCRIB, PPARGC1A,
TLR3, ITGA1, XPC, TPX2, WNT3A, EP400, DIABLO, SENP1, FZD7, ADORA3, ERN1, PROZ, RSPO2, HDAC4, NOG, LGALS4, TPSD1, CYP24A1, IGF2BP2, CIP2A, UVRAG, MBL2, VEGFA, LMNA, AIFM3,
EGFR, CITED2, NOX4, GABBR1, MIR146A, SNRK, IL18BP, NPY, EIF4E, MIR145, NEWENTRY, MMP11, BIRC2, GGT1, DEK, NTS, CLCA1, TMEM97, EPAS1, PDF, RPS6KB1, EAF2, WNT11, MTR, E2F3,
MIR141, RUVBL1, SELE, DEFA6, PLK1, GSK3B, TFF3, MTA2, MLH1, GDF15, CALB2, SP4, TRGV9, ESRRA, TARDBP, PGR, SMO, PTGIS, HSPA4, ABCB4, TRIP6, RPS6KA5, TAGLN, ADRB3, PKM,
GRPR, PTX3, MIR18A, FAAH, PDPN, NDUFA13, TNFAIP3, RXRA, TAP1, ACSL4, CCL11, CD109, CD164, VIP, LEP, SPHK2, PLA2G4C, XRCC1, FGA, NOD1, PAX2, SEPTIN4, EIF3C, FBP1, SMAD4,
CAPN10, SND1, ADCYAP1R1, YBX1, GNAL, DKC1, XIAP, UGT1A1, SFPQ, ATP5F1E, HACE1, RARB, IL10, MME, MSR1, MAPK1, EPHX1, ENPP7, PPARG, UHRF2, PLA2G4A, MMP7, INSIG2, USP7, HIP1,
NFKB1, CDC16, FLOT2, SLC22A5, MIR192, FOSL1, VEGFD, IGF1R, ALDH1B1, ACVR1, HTRA2, SPRY2, BAG1, VHL, TTYH2, TAGAP, SLFN11, LPAR3, TOP2A, CXCL8, IRS2, PLAUR, HOXB13, NPRL2, SLC5A8,
HNRNPA1, POU5F1, ABCE1, PSME2, IGFBP3, GLS2, MAGI3, MIR182, MAPK12, AATF, UBE2C, LAMC2, SAA@, FOXP3, WNT1, THAP11, TRPV1, KDM4B, ACTN4, ADIPOQ, ATOH1, EXTL3, SPINK1, BEST2, CSK,
NR1H3, NTRK2, NR1I2, GSTM1, SFN, CCR3, CD46, AHR, KIT, CTCFL, MTHFD1, SP3, DCLK1, HPSE, NGDN, SHH, BCL2L1, AHCY, FUT3, MAPK14, FGF2, PSMB9, PRP4K, IGF2BP3, LHFPL1,
CDKN1B, UGT1A9, HDAC3, HSD17B1, CYP2W1, B2M, MIR126, SNCA, CCR6, TNFRSF1B, CX3CR1, CLDN4, CASP3, IL1RN, DPP4, EGF, KLF4, TMSB4X, PRMT1, PRKCZ, PTPRK, PTGER4, FOXM1, GAPDH, MTHFR,
LOX, CLDN8, EZH2, DTL, RGCC, TGFBR1, MRE11, OGG1, CA7, TMPRSS4, NOS2, CEBPB, MIR222, QTMAN, EIF3I, TLE6, KCNN1, PIAS1, GCG, SCNN1A, CCND1, LCP1, LIFR, SLC16A4, GAP43,
VCAM1, CALD1, SPEN, TIPE2, SHC1, UBD, PCSK5, SLC12A5, SDCBP, SATB1, BMP2, MIR21, GSTM3, MIR181A1, AQP9, CYBB, PDCD4, F2, CALR, CDK8, IDO1, GLB1, AHCYL2, PRKCA, IHH,
PTGS1, TGFBR2, FUT6, AQP5, TOP1, BCL3, BECN1, ATP2B4, CST5, TGFB1, HMGA2, ITGA5, STIM1, SLC46A1, TIMP3, FUT4, SMPD1, SRSF6, F7, COL10A1, CXCL3, MAPK15, CTNNB1, FSCN1, S100P,
MIA3, DCN, FN1, ITGB4, SLC16A1, GJB1, HDAC2, TP63, GZMA, MIR155, RIOX2, PHLPP1, JUN, TFR2, GPI, CLIC1, EREG, HLA-B, FADS1, BMPR2, NEU3, CYP17A1, SHMT1, BCAR1, KMT2C,
MIR383, CDH2, LGR5, KL, TRB, EZR, DKK4, MDM2, CCR7, NOX1, CXCR2, SIM2, IGFBP7, PRKAA1, GNAS, HMGA1, EDNRA, MECOM, MAP2K4, TGFBR3, RHOBTB1, CREB1, TCF7, FZD1, AGER,
MIR200C, ICAM1, TIRAP, MTOR, ING4, ADAM10, SLC9A2, DUOX2, RHOA, NUMB, MIRLET7A1, ANTXR1, CCL26, ROCK2, CADM4, CADM3, MIR17, MYEOV, ENPP3, NME1, OGFR, RARRES1, GLI1, CSF2, SNAI2,
CYP1A1, FADS2, LOXL2, CDH1, FFAR2, RAPGEF1, ADAMTS13, TNFRSF10B, SOX9, METAP1D, AQP3, TACR3, MIR5009, F2RL3, BNIP3, LILRB1, MMP13, GHR, ADRM1, ENO1, CELF2, PRKG1, SLC26A2, MMP9, HSPB1,
E2F1, SMAD7, RPS6KB2, BIN1, ITGA2, MATK, KLK4, RGMA, CLCN4, ANXA5, DPYD, CHRNA7, TNFRSF11A, PLAU, GPD1, TNFAIP8, TRAF6, MIR181B2, ITPR3, COL11A1, SPHK1, CES3, GABBR2, CNR1, CACNA2D4,
MCL1, NOTCH1
